Organism: Homo sapiens
Source: GenCC gene-disease validity submissions

Genes (1):
- HBB: supportive (autosomal recessive, Orphanet) PMID:21886666

Disease: hemoglobin E disease
Identifier: MONDO:0016243
